Organism: Homo sapiens
Source: Enrichr library MAGMA Drugs and Diseases
Set type: genes mapped to variants associated with a trait
Resource: https://github.com/nybell/drugsets/tree/main/DATA/GENESETS

Genes (36):
ABCB1 APEX1 ATAD5 ATXN2 BLM CBX1 CSF2 CYBA CYP2E1 DCK DNMT3A DRD1 EHMT2 ETV6 FEN1 FLT3 HTT KCNH2 MAPT MPHOSPH8 MTOR NCF4 NT5C3A POLB POLH
POLI POLK RAC2 RECQL SLC22A12 SLCO1B1 SULT2B1 THRB TOP2A TOP2B USP1

Gene list: Idarubicin
